# toxin biosynthetic process (GO:0009403)

Organism: Mus musculus
Source: miEAA, GO Annotations indirect mature

microRNAs (1):
mmu-miR-320-3p
